Gene set: Atrophy
Species: Homo sapiens
Database: Enrichr library GeDiPNet 2023
Set type: genes associated with a disease
Resource: http://gedipnet.bicnirrh.res.in/

Genes (20):
ABCC6, AIP, BRCA2, COL1A1, COL5A1, COL5A2, CUL4B, ENPP1, FBN1, GNAS, PDE11A, PDE8B, PRKACA, PRKAR1A, SH3BP2, SMAD3, TGFBR1, TGFBR2, TP53, USP8
